Disease: congenital fibrinogen deficiency
Species: Homo sapiens
Database: GenCC gene-disease validity submissions
Identifier: MONDO:0018060

Genes (3):
- FGA (fibrinogen alpha chain): definitive (semidominant, ClinGen) PMID:7649481 PMID:10602365; strong (semidominant, PanelApp Australia) PMID:10602365 PMID:11460510
- FGB (fibrinogen beta chain): definitive (semidominant, ClinGen) PMID:12161363 PMID:12511408; strong (semidominant, PanelApp Australia) PMID:12393540 PMID:16195396
- FGG (fibrinogen gamma chain): definitive (semidominant, ClinGen) PMID:10880389 PMID:10980108; strong (semidominant, PanelApp Australia) PMID:2713997 PMID:9746756
